microRNA set: AC108142.1
Species: Homo sapiens
Database: miEAA, NPInter mature

microRNAs (30):
hsa-miR-495-3p hsa-miR-202-3p hsa-miR-6884-5p hsa-miR-497-3p hsa-miR-6866-3p hsa-miR-211-3p hsa-miR-212-5p hsa-miR-27b-3p hsa-miR-195-3p hsa-miR-5688 hsa-miR-485-3p hsa-miR-34a-3p hsa-miR-449a hsa-miR-449b-3p hsa-miR-543 hsa-miR-34c-5p hsa-miR-503-3p hsa-miR-92b-3p hsa-miR-652-3p hsa-miR-205-5p hsa-miR-340-5p hsa-miR-339-5p hsa-miR-16-1-3p hsa-miR-106a-3p hsa-miR-15b-5p
hsa-miR-1298-5p hsa-miR-25-3p hsa-miR-424-5p hsa-miR-145-3p hsa-miR-204-3p
